Organism: Homo sapiens
Source: miRecords validated targets

Validated targets (3):
- E2F6 (E2F transcription factor 6): PMID 18381414
- MCL1 (MCL1 apoptosis regulator, BCL2 family member): PMID 18381414
- PTK2 (protein tyrosine kinase 2): PMID 18381414

microRNA: hsa-miR-193a-3p
